Organism: Escherichia coli K-12
Source: Gene Ontology annotations
Aspect: cellular component
Evidence codes: IDA direct assay; NAS non-traceable author statement

Genes annotated directly (17):
- acrD (multidrug efflux pump RND permease AcrD): located in, NAS PMID:15743938
- hyaA (hydrogenase 1 small subunit): located in, IDA PMID:15919996
- acrF (multidrug efflux pump RND permease AcrF): located in, NAS PMID:10518736
- acrA (multidrug efflux pump membrane fusion lipoprotein AcrA): located in, NAS PMID:12923103; NAS PMID:15743938
- mdtA (multidrug efflux pump membrane fusion protein MdtA): located in, NAS PMID:20038594
- hyaB (hydrogenase 1 large subunit): located in, IDA PMID:15919996
- hyaC (hydrogenase 1 cytochrome b subunit): located in, IDA PMID:15919996
- tolC (outer membrane channel TolC): located in, NAS PMID:10518736; NAS PMID:12501312; NAS PMID:12923103; NAS PMID:15743938; 2 more
- emrB (multidrug efflux pump membrane subunit EmrB): located in, NAS PMID:17210767
- emrA (multidrug efflux pump membrane fusion protein EmrA): located in, NAS PMID:17210767
- acrB (multidrug efflux pump RND permease AcrB): located in, NAS PMID:12923103
- tamB (translocation and assembly module subunit TamB): located in, IDA PMID:22466966; IDA PMID:25341963
- emrY (tripartite efflux pump membrane subunit EmrY): located in, NAS PMID:12501312
- mdtB (multidrug efflux pump RND permease subunit MdtB): located in, NAS PMID:20038594
- emrK (tripartite efflux pump membrane fusion protein EmrK): located in, NAS PMID:12501312
- mdtC (multidrug efflux pump RND permease subunit MdtC): located in, NAS PMID:20038594
- acrE (multidrug efflux pump membrane fusion lipoprotein AcrE): located in, NAS PMID:10518736

Complexes and other annotated entities (7):
- AcrEF-TolC multidrug efflux transport complex: located in, NAS PMID:10518736
- MdtABC-TolC multidrug efflux transport complex: located in, NAS PMID:20038594
- EmrKY-TolC multidrug efflux transport system: located in, NAS PMID:12501312
- AcrAD-TolC multidrug efflux transport complex: located in, NAS PMID:15743938
- AcrAB-TolC multidrug efflux transport complex: located in, NAS PMID:12923103
- EmrAB-TolC multidrug efflux transport system: located in, NAS PMID:17210767
- Hydrogenase-1 complex: located in, IDA PMID:15919996

GO term: periplasmic side of plasma membrane
The leaflet of the plasma membrane that faces the periplasm, including any protein embedded in, attached to, or peripherally associated with it.
Identifier: GO:0098567
Parent terms: is a external side of plasma membrane
